# SREBP2-21459322-LIVER-MOUSE

Organism: Mus musculus (genes given as human orthologs)
Source: Harmonizome dataset ChEA Transcription Factor Binding Site Profiles
Set type: transcription factor binding site profile
Association: gene-transcription factor binding site profile associations from low-throughput or high-throughput transcription factor functional studies
Measurement: association by data aggregation

Genes (966):
ABCA7, ABCB10, ABHD13, ABL1, ABRAXAS2, ACAP3, ACKR4, ACSS2, ACTR2, ACVR1B, ADAM18, ADAM7, ADARB1, ADCY1, ADCY5, ADIPOR2, AFTPH, AGBL2, AGO3, AGPAT5, AHSA2P, AIFM2, AIMP2, AIP, AK1,
ALDOC, ALKBH1, ANKRD10, ANKRD13B, ANKRD33, ANKRD40, ANKS3, AP4E1, AP5B1, APEH, APOF, ARF5, ARGLU1, ARHGAP12, ARHGAP9, ARHGEF7, ARHGEF9, ARID2, ARL2, ARSA, ASAP1, ASPA, ASPH, ASXL2, ATAD2,
ATF6B, ATG101, ATG2A, ATOH8, ATP11A, ATP13A2, ATP1A2, ATP5MK, ATP5PO, ATP6V1H, ATPAF2, AUP1, AVEN, AVP, AXIN1, B3GNT1, B3GNT2, B3GNT8, B4GALT7, BACC1, BAG6, BAHCC1, BAMBI, BANF1, BAZ2A,
BIRC2, BLOC1S1, BMI1, BNIP3L, BPIFA1, BPIFB2, BRD2, BRI3BP, BRMS1, BSND, BTBD16, C11orf24, C11orf68, C12orf56, C12orf57, C19orf25, C1D, C1GALT1, C1QB, C1QTNF4, C2CD4C, C5orf24, C7orf57, C8orf88, CA5A,
CA8, CABP7, CACNA1D, CADPS2, CALB2, CALCOCO2, CAMK2N2, CAMSAP3, CAPZA2, CARD14, CARS2, CASD1, CASTOR1, CATSPER3, CATSPERD, CAV1, CBX4, CCDC117, CCDC120, CCDC142, CCDC154, CCDC157, CCDC88A, CCL25, CCM2,
CCN1, CCNE2, CCNY, CCT3, CD52, CDC14A, CDC16, CDC42BPG, CDC6, CDH15, CDHR2, CDK4, CDK5, CDKN2D, CDNF, CEACAM1, CEACAM5, CENATAC, CEP41, CEP68, CERK, CERS5, CES4A, CFAP418, CFL1,
CHADL, CHAF1B, CHCHD7, CHD7, CHGA, CHKA, CHMP4C, CIBAR2, CIITA, CILP, CLCN1, CLDN25, CLHC1, CLIC3, CLOCK, CMTM8, CNIH2, CNKSR3, CNN2, CNOT9, CNP, COL18A1, COL4A1, COL4A2, COLEC12,
COMT, COQ10A, CORO1B, CORO6, COX6A1, COXFA4, CPEB4, CPED1, CPN2, CPNE3, CPNE7, CPT1A, CREB3L3, CREM, CSGALNACT1, CSNK2B, CTNNAL1, CTSF, CTXN1, CUL2, CUL4A, CX3CL1, CYB5D2, CYP8B1, CYRIB,
DAZAP2, DBNL, DCAF13, DCPH1, DCPS, DCUN1D2, DCUN1D5, DDN, DDX1, DDX19B, DDX41, DECR1, DEF6, DEF8, DENND10, DENND4C, DEPTOR, DERL1, DGCR2, DIP2C, DIPK1C, DLAT, DLL1, DNAJB1, DNAJB14,
DNAJC27, DNMT3A, DOCK6, DOLPP1, DPAGT1, DPM2, DPP3, DPY19L4, DRAP1, DRG1, DSCC1, DTNB, DUSP4, DXO, DYNC2H1, E2F1, EBAG9, EFCAB7, EFNB2, EFR3A, EHBP1, EHD1, EIF1AD, EIF3E, EIF4E1B,
EIF4ENIF1, EIF4G3, EIF5B, EIF6, ELAVL1, ELK4, ELMOD2, ELMOD3, ELOVL2, ENTREP3, ENY2, EPC1, EPPIN, ERFE, ERG28, ERH, ESCO1, ETAA1, EVI5L, EWSR1, EXOSC1, EXT1, EYA3, F11R, F13B,
FADS6, FAM110B, FAM110D, FAM151A, FAM171A1, FAM171B, FAM174C, FAM234A, FAM3C, FAM50B, FAM89B, FAM91A1, FANCL, FARP2, FAU, FBXO25, FBXO5, FCGR1A, FCHSD1, FEZF1, FGD2, FGF11, FGF18, FGF2, FGF4,
FIBP, FIGNL1, FIGNL2, FKBP2, FLII, FLVCR2, FNDC5, FOXP2, FRMD8, FZR1, GALNT16, GALNTL5, GAREM2, GART, GAS2L1, GAS6, GASK1A, GATA6, GCAT, GCGR, GCNT3, GDAP2, GDI2, GEM, GFRA4,
GGT7, GHR, GID4, GIGYF1, GJC1, GJD3, GLCCI1, GLS, GLYR1, GMFG, GMIP, GMNN, GNAT1, GNB1, GNB3, GOLM1, GPANK1, GPER1, GPR101, GPR17, GPR35, GPR85, GRB7, GREB1L, GRIN3B,
GRK2, GRTP1, GTPBP1, GUCY1B1, GXYLT1, H2AC20, H2AC21, H2AZ2, H2BC21, H3C3, HAPLN4, HDAC5, HECTD3, HES6, HES7, HIC1, HIC2, HIF1AN, HJURP, HNRNPAB, HOXA10, HOXA3, HOXB1, HOXD10, HOXD4,
HPS4, HS3ST3B1, HSD3B1, HSF4, HSPA14, HTR2B, HTRA2, HUS1, HYAL1, ICA1, ICAM5, ICOSLG, IDI1, IER2, IFNAR1, IGDCC4, IGFALS, IGFBP1, IL17RC, IL18, IL2, IL22RA2, IMPA1, IMPDH1, IMPDH2,
ING1, ING3, INPP5F, INSR, INTS15, INTS8, IRS2, ITFG2, ITGB2, ITLN1, JPT2, JSRP1, KAT7, KCP, KDM2A, KDM5C, KHDRBS3, KIAA0319, KIAA0753, KIF18B, KIF5B, KIFC1, KIFC2, KLC2, KLF2,
KLF6, KLF8, KLF9, KLHL40, KMT5A, KMT5B, KYAT1, LAMP1, LARP1, LARP4B, LAT2, LCTL, LGALSL, LGI4, LIG4, LIMK2, LMOD3, LOC152586, LONP1, LRP12, LRP5, LRRC26, LRRC3C, LRRC8A, LSM12,
LTBP3, LTBR, LY6G5B, LYN, LYPLA1, MAFA, MALAT1, MAP1LC3B, MAP2K2, MAP2K7, MAP3K2, MAP3K8, MAP4, MAP4K2, MCM9, MCOLN1, MCPH1, MDFIC, MED1, MED24, MEF2D, MEIS1, MET, MEX3D, MIB1,
MIB2, MIOS, MIR1224, MIR143, MIR145, MIR184, MIR195, MIR196B, MIR202, MIR337, MIR497, MIR665, MLEC, MNT, MORC2, MPG, MPP7, MPST, MRFAP1, MRPL12, MRPL15, MRPL49, MRPS24, MRS2, MTA3,
MTHFD1L, MTMR3, MTMR4, MTSS1, MUM1, MUS81, MYBPC3, MYL6, MYO1C, MYO1D, NAA30, NAA38, NAA80, NABP2, NACC1, NANP, NAXD, NDRG1, NDUFAF6, NDUFS7, NDUFV1, NEAT1, NECAB1, NEDD9, NEK8,
NEMP1, NF2, NFS1, NFYA, NHLRC1, NHP2, NLGN2, NLRC5, NME3, NMT2, NOD2, NOTUM, NPM1, NPRL3, NRF1, NRN1, NSMAF, NSMCE2, NT5C1B, NTAQ1, NUBP2, NUDCD1, NUDT22, NUFIP2, NXPE3,
OARD1, OAS3, OGDH, OGG1, ORC2, OSGIN2, OTUD6B, OTX1, OVOL1, PAIP2, PAN2, PANK2, PAPOLG, PATZ1, PAX2, PAXX, PC, PCDH1, PCID2, PCMTD1, PCYT2, PDCD11, PDCD7, PDCL2, PDE6C,
PDE6G, PDLIM4, PDP1, PEG10, PELI1, PENK, PER1, PFN3, PHETA1, PHF11, PHF20L1, PHF23, PHLDA3, PIANP, PIGC, PIGH, PIK3IP1, PISD, PITPNM1, PKD1, PKD1L3, PKD2L2, PKN1, PLA2G4D, PLAG1,
PLEC, PLEKHF2, PLET1, PLK4, PMS2, POLD2, POLDIP2, POLR1B, POLR1C, PON2, POT1, PPARA, PPHLN1, PPIA, PPL, PPM1B, PPM1K, PPM1L, PPP1CA, PPP1R14B, PPP1R9A, PPP2R5B, PPP2R5D, PPP3R1, PPP6R3,
PRICKLE1, PRKAR2A, PROC, PROKR2, PRPSAP1, PSMB3, PSME4, PSPC1, PSTPIP1, PTBP1, PTGES2, PTGIS, PTMS, PURB, PUSL1, PYCR1, RAB10, RAB12, RAB1A, RAB2A, RAB40C, RABIF, RAD21, RAD51, RAD54B,
RAET1E, RANBP3, RANBP6, RARG, RASA3, RASL12, RB1CC1, RBM4B, RCE1, RDH16, REL, RELA, REP15, RETSAT, REXO4, RGS3, RHBDD3, RHBDF2, RHBG, RHOA, RILP, RIMOC1, RIMS2, RIPK2, RLN2,
RMND1, RNF114, RNF139, RNF182, RNF19B, RNF215, RNF223, RNF41, RNU12, ROCK1, ROMO1, RPA2, RPA3, RPL28, RPL7L1, RPS20, RPS26, RPS27A, RPS6KB2, RPS6KL1, RPUSD2, RTN4, RUNX3, SAC3D1, SACK1H,
SAMD4B, SANBR, SAP30L, SARDH, SBNO1, SCAF11, SCAMP3, SCYL1, SDCBP, SDHAF3, SDR9C7, SEC14L2, SEC16B, SEM1, SEMA3B, SEMA3F, SEMA4C, SENP1, SERPINF2, SERTAD2, SETD2, SF1, SF3A1, SFTA2, SH3BGR,
SHFL, SIK3, SIPA1, SIRT7, SIT1, SLAMF7, SLC11A2, SLC12A3, SLC13A4, SLC17A9, SLC19A2, SLC20A1, SLC25A13, SLC25A32, SLC25A34, SLC25A41, SLC26A2, SLC26A6, SLC2A13, SLC33A2, SLC35C1, SLC35E3, SLC35E4, SLC35F3, SLC35G6,
SLC38A2, SLC38A8, SLC39A5, SLC39A9, SLC3A2, SLC43A1, SLC44A2, SLC44A3, SLC46A1, SLC4A1, SLC4A2, SLC51B, SLC9D1, SLIRP, SMARCD3, SMDT1, SMG1, SMO, SMPD4, SMPDL3B, SMTN, SNHG1, SNORA17A, SNORA17B, SNORA30,
SNORD42A, SNORD4A, SNORD7, SNORD72, SNRK, SNRPD1, SNX15, SNX32, SNX8, SON, SP1, SP100, SPATA2, SPATA32, SPATA45, SPATA46, SPATS2, SPMIP6, SPR, SPRED2, SPRN, SPSB3, SPTBN2, SQLE, SQOR,
SRCIN1, SREBF1, SRRD, SRSF3, SSTR3, ST3GAL1, ST3GAL4, STARD7, STK10, STPG3, STRA8, STX5, SUN3, SUV39H2, SWT1, SYBU, SYNE4, SYVN1, TAF2, TAF4, TAS2R3, TAS2R4, TBC1D10A, TBC1D10C, TBC1D14,
TBC1D31, TBX2, TCEA3, TCF25, TCTA, TDRP, TEP1, TERC, TET3, TFDP1, TGM7, TGS1, THOC5, TIMM44, TJAP1, TLCD1, TM6SF2, TM7SF2, TMEM106B, TMEM117, TMEM123, TMEM130, TMEM132A, TMEM132B, TMEM134,
TMEM151A, TMEM168, TMEM17, TMEM204, TMEM210, TMEM229A, TMEM248, TMEM63A, TMEM64, TMEM65, TMEM68, TMPRSS6, TMUB1, TNF, TNS2, TNS3, TNS4, TOP6BL, TOX, TP53, TP53INP1, TPSG1, TREML2, TREML4, TRIB1,
TRIM25, TRIM38, TRIM43, TRIM65, TRIM7, TRMT1, TRMT1L, TRMT61A, TRPS1, TRPT1, TSACC, TSC22D4, TSGA13, TSPAN12, TSPAN33, TSPOAP1, TSSK1B, TST, TTLL5, TTPA, TUBGCP3, TUG1, TWF1, TXNDC9, TXNRD2,
UBE2G1, UBE2H, UBN1, UBR3, UBR4, UBTD2, UGP2, UNC13D, UPF3A, UQCC3, UQCR10, URGCP, UROD, USP34, VAMP8, VMA12, VPS11, VPS51, VPS54, VRK2, VSNL1, WAC, WASHC5, WDFY2, WDR3,
WDR91, WHR1, WIPI2, WRAP53, WWP1, XBP1, YAP1, YIPF3, YIPF4, YKT6, YWHAG, ZBTB2, ZBTB32, ZBTB9, ZDHHC1, ZDHHC16, ZEB1, ZFAND2A, ZFAT, ZFR2, ZFTRAF1, ZFYVE27, ZHX1, ZHX2, ZMAT5,
ZMIZ2, ZMYM5, ZMYND11, ZNF239, ZNF433, ZNF438, ZNF445, ZNF454, ZNF740, ZNF775, ZNF791, ZNF800, ZNF827, ZNHIT2, ZNRD2, ZNRF4

Study: PMID:21459322
